Organism: Homo sapiens
Source: DSigDB
Evidence: PubChem bioassay activity

Targets (15):
- GNAI1 (G protein subunit alpha i1)
- GMNN (geminin DNA replication inhibitor): Potency 25.929 uM
- PLK1 (polo like kinase 1): Potency 21.1923 uM
- EHMT2 (euchromatic histone lysine methyltransferase 2): Potency 8.9125 uM
- DLD (dihydrolipoamide dehydrogenase)
- RGS12 (regulator of G protein signaling 12)
- RBBP9 (RB binding protein 9, serine hydrolase)
- GLS (glutaminase): Potency 8.9125 uM
- SENP8 (SUMO peptidase family member, NEDD8 specific)
- TDP1 (tyrosyl-DNA phosphodiesterase 1): Potency 16.3601 uM
- CFTR (CF transmembrane conductance regulator)
- GSTO1 (glutathione S-transferase omega 1)
- PRMT1 (protein arginine methyltransferase 1)
- MPI (mannose phosphate isomerase)
- GAA (alpha glucosidase): Potency 3.1381 uM

Compound: 2-Hydroxyestradiol
